LCORL (ligand dependent nuclear receptor corepressor like)
Homo sapiens, ChEA3 tissue library, breast

Content: genes co-expressed with the factor in samples of this tissue

Co-expressed genes (300):
CCNL2P1, RP11-109N23.1, EIF4E2P1, CDRT15P5, RP13-225O21.5, RP11-467P22.5, RP11-524L6.3, DUSP12P1, ARAFP1, SLC2AXP1, HCG19P, RPL7L1P7, AC009892.5, RP11-107P7.2, CTB-83J4.3, RP11-750I4.2, RP11-101E5.2, SLC25A1P3, MTCL1P1, IGHVII-51-2, RP11-149P14.1, CEACAMP1, OR4B2P, RP11-104D21.1, LINC00265-3P,
RP11-346J10.2, RFPL4AP5, RP11-529O20.2, RP11-612J15.3, AC024082.3, SSU72L3, CTD-2230M5.3, MLN, IL17A, NUTF2P2, CRYGA, AC007253.1, CTC-459F4.7, TRBV5-8, SMIM23, POLD2P1, EIF4BP1, RPSAP6, UBL5P3, CER1, AC079325.5, VN1R34P, CTB-47B8.5, ARHGAP9, RP11-419N10.5,
RTL3, OR4C15, AC097359.2, KRTAP13-5P, OR4A13P, ANKRD34B, RP11-61D1.3, CENPVL3, TRBV12-2, RP11-60C6.5, BRD7P5, TPMTP4, AC105052.1, RP3-388M5.8, EEF1GP6, AKAP14, ACTN4P1, AC005477.1, UTF1, CST8, CTD-2526L21.2, OR1AA1P, ELOCP23, AC008984.5, RP11-983C2.1,
RP11-656A10.1, AL591704.9, RP11-185N2.1, NOS2P2, RP11-455J15.1, SSU72L4, RP11-448N11.1, OR2A15P, CPXCR1, RP11-479F13.1, HMGN2P41, TFAP2E, FAM86GP, RP11-713P14.1, NAT8, POLR2J2, INSYN2B, SPATA31A6, RP11-82K18.2, RBMX2P1, RP11-109N23.6, OR52E3P, FERD3L, RPL7P52, VN1R8P,
GOLGA8UP, DEFB135, RP11-701B6.1, FOXS1, PHLDB3, RPL21P8, NUTF2P6, OR4F8P, RP11-169D4.3, KRT16P1, DEFA11P, CTB-52I2.3, OR2J4P, RP11-7G12.2, RP11-493E3.2, UNC93A, SLAMF6P1, CTC-457E21.4, PSMA8, SLC25A1P1, ADAM20, OR10G9, RP11-25J3.2, GOLGA8G, RP11-241N4.2,
INCA1, MTND1P22, PRSS44P, RP11-98L5.4, GUSBP8, CTC-457E21.5, RP11-40H20.5, TTC24, RP11-795H16.2, RP11-524L6.2, GOLGA8F, AC083760.1, RP11-1259L22.2, PPP1R2C, ACP7, MRPL51P2, RPS10P21, XXBAC-BPGBPG34I8.1, RP11-272L13.2, OR4C16, IGHV8-51-1, GS1-466O4.5, RP11-476B13.2, BIN2P2, FAM187B,
XIRP1, BCO1, LY6G5C, RP11-123M21.2, CH17-60O17.1, ATP5PBP2, RP11-588H23.5, RPL7P40, NPM1P28, OR5AO1P, KRT18P60, ARL2BPP4, HNRNPA3P13, RP5-849H19.2, HNRNPA1P45, RPL7P61, HMGB1P48, RBMXP2, RP5-890O15.3, RPS15AP34, HCFC2P1, RP11-451H23.2, KLF8P1, RP11-45P15.2, IFNA17,
KRT8P1, IFNL3P1, NTF6G, GRM5, DEFB108C, AC093698.1, RP11-74D3.2, HEXIM1, RP11-136I13.2, AC092835.2, RETREG2, ZNF733P, ZNF771, AC004953.1, CTD-3116E22.6, RP11-132J14.3, CTD-2331H12.5, RP11-134L4.2, RP11-327P2.7, KRT16P3, CXXC1P1, RP3-432I18.1, IGHV3-52, OR11K1P, RP11-429H5.1,
RPLP0P11, ELK1, RP11-144A16.3, RP11-684B2.5, SAP18P1, RP11-355K23B.1, RP11-229P13.27, ISL1, VN1R9P, RP4-597N16.1, RP11-346J10.3, HCG27, PAICSP5, CTD-2313N18.8, DACH2, CTRC, ATP5MGP4, DCDC2C, RP11-101E19.7, SPDYE7P, HIGD1AP4, RP1-232L24.2, TCL1B, KNDC1, IGHV3-50,
OR1L4, RP11-139F4.2, RPL21P126, CACNA1S, CTD-2026D20.3, FAM86LP, ZYG11B, TIMP4, PNPT1P1, FOXN1, ALAS1, SENP3, PRAMEF27, LPA, RP11-706C16.13, RP11-289A15.1, ARRB2, SLC25A5P6, RP11-267D19.2, LL0XNC01-39B3.1, IMMP1LP1, OPRL1, CTD-2325K12.1, RP11-107P7.6, POP4,
RP11-1152B5.1, AC011290.5, PRSS45P, CTD-2021A8.3, RP11-380N8.6, RP11-736G13.2, IGHV3OR16-13, KCNG1, CALHM5, RP11-864J10.2, TRBV7-8, RP11-296L22.7, RP11-744K17.3, RPS3AP49, C2orf69P4, TRAPPC2, RP11-347H15.1, APLNR, TRIM75, TLCD5, RP11-560O20.1, PRSS42P, TMPRSS11BNL, AC090286.2, MRPS21P7,
CTC-235G5.2, RP11-483E23.4, UNC93B4, JUND, TUBB4BP7, RP11-133K1.1, EMX1, VWA2, PRSS57, LBX2, AC004899.3, GPR19, OR2A12, GIP, TNPO1P3, ISX, CGB3, RP11-609L23.2, ACTR3BP5, OR51H2P, TRBV10-1, SPANXN3, RP11-669M2.2, SPATA31A7, NOC2LP1
